# PLCG2

Organism: Homo sapiens
Source: Harmonizome dataset Pathway Commons Protein-Protein Interactions
Set type: interacting protein
Association: protein-protein associations from low-throughput or high-throughput protein-protein interaction data
Measurement: association by data aggregation

phospholipase C, gamma 2 (phosphatidylinositol-specific). The protein encoded by this gene is a transmembrane signaling enzyme that catalyzes the conversion of 1-phosphatidyl-1D-myo-inositol 4,5-bisphosphate to 1D-myo-inositol 1,4,5-trisphosphate (IP3) and diacylglycerol (DAG) using calcium as a cofactor. IP3 and DAG are second messenger molecules important for transmitting signals from growth factor receptors and immune system receptors across the cell membrane. Mutations in this gene have been found in autoinflammation, antibody deficiency, and immune dysregulation syndrome and familial cold autoinflammatory syndrome 3. [provided by RefSeq, Mar 2014] (NCBI Entrez Gene Database, 5336)

Genes (221):
EGFR, GNA14, FLT1, CPSF6, PIK3CG, MS4A2, CD80, IGLC3, TRIM24, AKT3, PAK2, ITPR2, LY96, IGHG2, PRKCD, PTPN11, PIK3CD, GNGT1, NTN4, SH3BP2, JAK1, GNG7, FGF2, RRAS, FGF22,
IGKV1-5, LRRFIP1, PIP5K1B, PRKCI, LCP2, FGF6, PIK3R5, IRS1, NRG1, CNTRL, TREM2, ITPR3, IGHG3, MET, KLRC2, PLCG1, PDGFD, GNB4, CUX1, IGHG4, CEP43, KRAS, CD19, PRKD2, SPRY2,
SH3KBP1, CBL, FGFR1OP2, GNG4, CD86, TRAT1, PDGFA, MED28, IGHM, FGF19, GNG5, GNB5, BLK, PIK3CA, PIK3AP1, GNGT2, LAT, FCGR2A, GNG2, PIK3CB, FGF4, PRKCQ, MYO18A, GAB1, FGFR1,
DCC, BTK, LIME1, FGF18, GNB3, SYK, VAV1, PIK3R1, GNAQ, ERBB2, FGF9, MAP2K4, SOS1, GNB2, CD79A, BCR, NPM1, LYN, GNB1, FYN, ZNF512B, PDGFRA, LCK, MRAS, HSP90AA1,
PRKCH, PRKCZ, SH3BP5, FGF7, FGFR4, JAK2, RAC1, IRS2, FCER1A, ITK, PAK1, EGF, CD247, GNA15, PIK3R3, FGF20, TLR4, PDGFC, GNG12, GRB2, EREG, ZMYM2, FCGR3A, IGKV4-1, KL,
TXK, NTN3, KDR, NRAS, NTN1, PRKCG, PIP5K1C, FGF16, GNG13, DAPP1, ERBB3, PLD1, ERBB4, FGF23, FGFR3, PDGFB, PRKCA, FGF3, TEC, FGF1, SPRY4, IGHD, GAB2, GNG8, HBEGF,
CD79B, PRKCE, GNG10, IGHG1, AKT1, HCK, SHC1, SRC, IGHE, AXL, GNG3, CD14, FGF10, TYROBP, BLNK, IBTK, KHDRBS1, PRKD1, IGKC, AKT2, CBLB, NTRK1, NRG2, PDGFRB, UBC,
HLA-E, FCGR1A, GNG11, SPRY3, FGF17, CD3G, AR, RRAS2, NRG4, IGLC1, DOK3, FGF8, EPOR, PIP5K1A, CD28, NTNG1, VEGFA, KITLG, KLB, PRKD3, FGF5, NTNG2, MAPK14, NRG3, SH2D2A,
SPRY1, PLXNB1, IGLC6, FCER1G, FGFR2, B2M, HRAS, IGLC2, KIT, CDC37, CD2AP, PIK3R6, LAT2, PRKCB, PIK3R2, GNA11, KLRD1, ITPR1, BTC, FRS2, KLRK1

Link: http://www.ncbi.nlm.nih.gov/gene/5336
